Disease: Leigh Syndrome Due To Mitochondrial Complex II Deficiency
Species: Homo sapiens
Database: DisGeNET, all sources
UMLS: C1850597
Class: Disease or Syndrome

Score 0.3 or more (36):
- BCS1L (BCS1 ubiquinol-cytochrome c reductase complex chaperone)
- COX10 (cytochrome c oxidase assembly factor heme A:farnesyltransferase COX10)
- COX15 (cytochrome c oxidase assembly factor COX15)
- NDUFA1 (NADH:ubiquinone oxidoreductase subunit A1)
- NDUFA2 (NADH:ubiquinone oxidoreductase subunit A2)
- NDUFA9 (NADH:ubiquinone oxidoreductase subunit A9)
- NDUFA10 (NADH:ubiquinone oxidoreductase subunit A10)
- NDUFS1 (NADH:ubiquinone oxidoreductase core subunit S1)
- NDUFS3 (NADH:ubiquinone oxidoreductase core subunit S3)
- NDUFV1 (NADH:ubiquinone oxidoreductase core subunit V1)
- NDUFS4 (NADH:ubiquinone oxidoreductase subunit S4)
- NDUFS8 (NADH:ubiquinone oxidoreductase core subunit S8)
- NDUFV2 (NADH:ubiquinone oxidoreductase core subunit V2)
- PDHA1 (pyruvate dehydrogenase E1 subunit alpha 1)
- SDHA (succinate dehydrogenase complex flavoprotein subunit A)
- SURF1 (SURF1 cytochrome c oxidase assembly factor)
- SUCLG1 (succinate-CoA ligase GDP/ADP-forming subunit alpha)
- SUCLA2 (succinate-CoA ligase ADP-forming subunit beta)
- SCO2 (synthesis of cytochrome C oxidase 2)
- LRPPRC (leucine rich pentatricopeptide repeat containing)
- FARS2 (phenylalanyl-tRNA synthetase 2, mitochondrial)
- ETHE1 (ETHE1 persulfide dioxygenase)
- UQCRQ (ubiquinol-cytochrome c reductase complex III subunit VII)
- TACO1 (translational activator of cytochrome c oxidase I)
- TTC19 (tetratricopeptide repeat domain 19)
- PTCD3 (pentatricopeptide repeat domain 3)
- FOXRED1 (FAD dependent oxidoreductase domain containing 1)
- IARS2 (isoleucyl-tRNA synthetase 2, mitochondrial)
- NDUFA12 (NADH:ubiquinone oxidoreductase subunit A12)
- NARS2 (asparaginyl-tRNA synthetase 2, mitochondrial)
- SLC19A3 (solute carrier family 19 member 3)
- GFM2 (GTP dependent ribosome recycling factor mitochondrial GFM2)
- GFM1 (G elongation factor mitochondrial 1)
- NDUFS7 (NADH:ubiquinone oxidoreductase core subunit S7)
- PET100 (PET100 cytochrome c oxidase chaperone)
- PET117 (PET117 cytochrome c oxidase chaperone)
